Organism: Arabidopsis thaliana
Source: Gene Ontology annotations
Aspect: biological process
Evidence codes: IBA biological aspect of ancestor; IGI genetic interaction; IMP mutant phenotype

Genes annotated directly (5):
- AGL15 (AGAMOUS-like 15): involved in, IMP PMID:10662856; IMP PMID:12226488
- AT1G71450 (Integrase-type DNA-binding superfamily protein): acts upstream of or within, IMP PMID:26063506
- CST (Protein kinase superfamily protein): involved in, IMP PMID:21628627
- SOBIR1 (Leucine-rich repeat protein kinase family protein): acts upstream of or within, IGI with AGD5 PMID:20081191 | involved in, IBA
- ZFP2 (zinc finger protein 2): involved in, IMP PMID:18192438

GO term: negative regulation of floral organ abscission
Any process that decreases the rate, frequency, or extent of floral organ abscission, the controlled shedding of floral organs.
Identifier: GO:0060862
Parent terms: is a negative regulation of developmental process; is a regulation of floral organ abscission; is a negative regulation of reproductive process
Regulates: negatively regulates floral organ abscission
